# abnormality of proline metabolism

Organism: Homo sapiens
Source: Harmonizome dataset HPO Gene-Disease Associations
Set type: phenotype
Association: gene-phenotype associations by mapping disease genes to disease phenotypes
Measurement: association by data aggregation

An abnormality of a proline metabolic process. (Human Phenotype Ontology, HP_0010907)

Genes (9):
SLC36A2 PRODH SQSTM1 TNFRSF11B ALDH4A1 SLC6A20 PLOD2 SLC6A19 TNFRSF11A

Link: http://compbio.charite.de/hpoweb/showterm?id=HP:0010907
